# mannosyl-oligosaccharide 1,2-alpha-mannosidase activity

Organism: Candidozyma auris
Source: Gene Ontology annotations
Aspect: molecular function
Evidence codes: IEA electronic annotation

Catalysis of the hydrolysis of the terminal (1->2)-linked alpha-D-mannose residues in an oligo-mannose oligosaccharide.

Genes annotated directly (3):
- CJI97_003303: enables, IEA
- B9J08_001383: enables, IEA
- CJI97_001996: enables, IEA

Identifier: GO:0004571
Parent terms: is a mannosyl-oligosaccharide mannosidase activity
